Organism: Rattus norvegicus
Source: Gene Ontology annotations
Aspect: biological process
Evidence codes: IEA electronic annotation; IMP mutant phenotype; ISO sequence orthology; ISS sequence or structural similarity

Genes annotated directly (8):
- Phox2b (paired-like homeobox 2b): involved in, ISO
- Erbb2 (erb-b2 receptor tyrosine kinase 2): involved in, IMP PMID:15496447
- Sox11 (SRY-box transcription factor 11): involved in, ISS; IEA; ISO
- Nf1 (neurofibromin 1): acts upstream of or within, ISO | involved in, ISS
- Sox4 (SRY-box transcription factor 4): involved in, ISO
- Ntrk1 (neurotrophic receptor tyrosine kinase 1): involved in, ISS; IEA; ISO
- Ednra (endothelin receptor type A): involved in, ISO
- Gdnf (glial cell derived neurotrophic factor): involved in, ISS; ISO

Genes annotated directly: acts upstream of or within, ISO (9):
- Gata3 (GATA binding protein 3)
- Gfra3 (GDNF family receptor alpha 3)
- Hand2 (heart and neural crest derivatives expressed 2)
- Nrp1 (neuropilin 1)
- Phox2a (paired-like homeobox 2a)
- Plxna4 (plexin A4)
- Tfap2a (transcription factor AP-2 alpha)
- Tfap2b (transcription factor AP-2 beta)
- Tp63 (tumor protein p63)

Further genes annotated to more specific terms (7):
Insm1, Ctnnb1, Fzd3, Sema3a, Nrp2, Sema3f, Ascl1

GO term: sympathetic nervous system development
The process whose specific outcome is the progression of the sympathetic nervous system over time, from its formation to the mature structure. The sympathetic nervous system is one of the two divisions of the vertebrate autonomic nervous system (the other being the parasympathetic nervous system). The sympathetic preganglionic neurons have their cell bodies in the thoracic and lumbar regions of the spinal cord and connect to the paravertebral chain of sympathetic ganglia. Innervate heart and blood vessels, sweat glands, viscera and the adrenal medulla. Most sympathetic neurons, but not all, use noradrenaline as a post-ganglionic neurotransmitter.
Identifier: GO:0048485
Parent terms: is a system development; is a animal gross anatomical part developmental process; part of autonomic nervous system development
Child terms with annotated genes: sympathetic ganglion development (9); neural crest cell migration involved in sympathetic nervous system development (1)
